mild pre-eclampsia
Xenopus laevis, Alliance of Genome Resources disease annotations

A pre-eclampsia characterized by the presence of hypertension without evidence of end-organ damage, in a woman who was normotensive before 20 weeks' gestation.

Identifier: DOID:10590
Parent terms: is a pre-eclampsia
Evidence codes: IEA electronic annotation

Associated genes (2):
- gpx3.L (glutathione peroxidase 3 L homeolog): marker via orthology, IEA based on GPX3 (Hsa)
- gpx3.S (glutathione peroxidase 3 S homeolog): marker via orthology, IEA based on GPX3 (Hsa)
